Organism: Mus musculus
Source: Alliance of Genome Resources disease annotations
Evidence codes: IEA electronic annotation

Associated genes (1):
- Tbc1d2b (TBC1 domain family, member 2B): implicated via orthology, IEA based on TBC1D2B (Hsa)

Disease: neurodevelopmental disorder with seizures and gingival overgrowth
A syndrome characterized by a variable phenotype primarily including seizures, gingival overgrowth, a prominent mandible or cherubism, and mental deterioration that has material basis in homozygous or compound heterozygous mutation in the TBC1D2B gene on chromosome 15q24. Other more variable features include coarse facial features, optic atrophy, sensorineural hearing loss, ataxia, hypotonia, delayed development or developmental regression, cerebellar or cerebral atrophy, and enlarged brain ventricles.
Identifier: DOID:0070651
Synonyms: NEDSGO
Parent terms: is a autosomal recessive disease; is a epilepsy; is a syndrome; is a gingival overgrowth; is a Neurodevelopmental Disorders
